# Set1C/COMPASS complex

Organism: Bos taurus
Source: Gene Ontology annotations
Aspect: cellular component
Evidence codes: IBA biological aspect of ancestor; IEA electronic annotation; ISS sequence or structural similarity

A conserved protein complex that catalyzes methylation of histone H3. In Saccharomyces the complex contains Shg1p, Sdc1p, Swd1p, Swd2p, Swd3p, Spp1p, Bre2p, and the trithorax-related Set1p; in mammals it contains the catalytic subunit (SETD1A or SETD1B), WDR5, WDR82, RBBP5, ASH2L/ASH2, CXXC1/CFP1, HCFC1 and DPY30.

Genes annotated directly (5):
- CXXC1 (CXXC finger protein 1): part of, IEA; ISS; IBA
- DPY30 (dpy-30 histone methyltransferase complex regulatory subunit): part of, IEA; ISS
- SETD1A (SET domain containing 1A, histone lysine methyltransferase): part of, IEA; IBA
- SETD1B (SET domain containing 1B, histone lysine methyltransferase): part of, IEA; IBA
- WDR5 (WD repeat domain 5): part of, IBA; ISS

Genes annotated directly: part of, IEA (6):
- RBBP5 (RB binding protein 5, histone lysine methyltransferase complex subunit)
- ASH2L (ASH2 like, histone lysine methyltransferase complex subunit)
- HCFC1 (host cell factor C1)
- DYDC1 (DPY30 domain containing 1)
- DYDC2 (DPY30 domain containing 2)
- BOD1L1 (biorientation of chromosomes in cell division 1 like 1)

Identifier: GO:0048188
Synonyms: COMPASS complex; Set1/COMPASS complex; Set1C
Parent terms: is a histone methyltransferase complex
